microRNA set: ZNF554
Species: Homo sapiens
Database: miEAA, NPInter mature

microRNAs (11):
hsa-miR-618, hsa-miR-365a-3p, hsa-miR-182-3p, hsa-miR-3065-3p, hsa-miR-361-3p, hsa-miR-18b-3p, hsa-miR-505-3p, hsa-miR-30b-3p, hsa-miR-665, hsa-miR-605-5p, hsa-miR-3190-5p
